Organism: Mus musculus
Source: miEAA, miRWalk GO mature

microRNAs (13):
mmu-miR-340-5p, mmu-miR-7b-5p, mmu-miR-124-3p, mmu-miR-17-5p, mmu-miR-9-5p, mmu-miR-301b-3p, mmu-miR-362-5p, mmu-miR-297a-5p, mmu-miR-149-5p, mmu-miR-15a-5p, mmu-miR-19b-3p, mmu-miR-30e-5p, mmu-miR-223-3p

microRNA set: GO0008378 galactosyltransferase activity
